Relations of Homo sapiens ELF3 in MSigDB transcription factor motif sets, through Pathway Commons

ELF3 has its expression controlled by ESRRA; TEAD1.